adaptive
Homo sapiens, Harmonizome dataset GeneRIF Biological Term Annotations

Set type: biological term
Association: gene-biological term associations from literature-supported statements describing functions of genes
Measurement: association by literature curation

Genes (322):
AATF ABCB11 ABCG2 ABL1 ACE2 ACKR2 ACTN3 ADA ADCYAP1 ADGRE5 ADIPOQ ADM ADORA3 ADRB2 AGER AHR AKT1 AKT3 ALOX5 ANGPT2 ANK3 ANXA1 APCS APEX1 APLN
APOBEC3G APOD APP AQP8 AQP9 ASPM ATG16L1 ATM BAX BDNF BRAF BRCA1 C3 CA9 CALR CAMP CASP3 CAT CCL1 CCL19 CCL2 CCL3 CCND1 CCR8 CD19
CD1B CD2 CD27 CD274 CD38 CD40 CD47 CD48 CD55 CD70 CD81 CDK4 CDK6 CEACAM1 CEACAM3 CFTR CLEC6A CLEC7A CLEC9A COMT CR2 CREM CRH CRHR1 CRP
CRTC1 CRTC2 CRTC3 CTSC CXCL10 CXCR3 CXCR5 DCK DDIT3 DEFB103B DEFB4A DKK1 DNM1L DOCK8 DUSP4 EDN1 EGFR ENAM EPAS1 EPHA2 EPO ERAP1 ERAP2 ERO1A ESRRA
FBLN5 FCER1A FCGR2B FCN1 FGF21 FHIT FNDC5 FOXO3 FOXP2 GABRB2 GABRB3 GAL GH1 GHR GHRL GLTP GNLY GRM5 GZMK GZMM HAVCR2 HIF1A HLA-C HLA-DPB1 HLA-G
HMGB1 HMGN1 HMOX1 HSP90B1 HSPB1 HSPD1 ICAM1 ID2 IFNA1 IFNG IFNL1 IFNL2 IFNL3 IGF1 IGF2 IGFBP1 IL10 IL12A IL12B IL15 IL17A IL18 IL18R1 IL19 IL1B
IL2 IL21 IL23A IL25 IL27 IL33R IL37 IL6 IL7R INS IRF7 IRS1 ITGB2 KEAP1 KIT KL KLRK1 KPNA6 LCN2 LEP LEPQTL1 LEPR LGALS1 LGALS9 LILRA2
LILRB1 LILRB3 LMTK3 LRP1 LTA LTBR LTF MALT1 MAML1 MANF MAOB MAP3K7 MAPK14 MBL2 MC1R MCPH1 MFN2 MFSD2A MFSD2B MGAT3 MICU1 MIR146A MIR155 MIR199A1 MIR199A2
MIR361 MIR424 MLX MLXIP MMP9 MRGPRX2 MT2A MTHFR MYH1 NCR1 NCS1 NFE2L2 NFKB1 NLRC5 NLRP10 NOTCH1 NOX4 NPPA NQO1 NR0B2 NR3C1 NR3C2 NRG1 OSM PARP1
PDCD1 PDIA3 PDLIM5 PFDN6 PIGR PIK3CA PLA2G2A PPARG PPARGC1B PPRC1 PRKCD PRKCE PROK2 PTN PTPRC PYY QRFP RAB5A RBP3 REL RHBDD2 RIPK2 ROMO1 RPS6KB1 RS1
RXRA SAA@ SAG SCML1 SELPLG SENP3 SERPINA1 SFRP1 SFTPD SIRPA SIRT1 SLC10A2 SLC18A2 SLC1A6 SLC25A27 SLC31A1 SLC6A4 SLCO1A2 SMN1 SNCA SOD1 SOD2 SRI SST STAT4
STC1 STOM SUMO1 SYK TGFB1 THBS1 TIPE2 TK1 TK2 TLR1 TLR2 TLR3 TLR4 TLR6 TLR7 TLR8 TMEM161A TNF TNFRSF14 TNFRSF1A TNFRSF1B TNFRSF9 TNFSF10 TNFSF13 TNFSF13B
TNFSF9 TRA TRAF3 TREM1 TRIM5 TSLP TXNIP TXNRD1 TYK2 UCP2 UGT1A1 UTS2 VDR VEGFA VHL VIM VLDLR VTCN1 WAS WASF2 WNK1 WT1
